Phenotype: enlarged lacrimal gland
Species: Mus musculus
Database: Mouse Genome Informatics, Mammalian Phenotype annotations of single-gene genotypes
Description: increased size of any of the paired glands that secrete the aqueous layer of the tear film
Identifier: MP:0013453
Synonyms: increased lacrimal gland size; increased lacrymal gland size
Parent terms: is a abnormal lacrimal gland morphology
Child terms with annotated genes: lacrimal gland hypertrophy (2)

Genes whose perturbation gives this phenotype (1):
- Pitx3 (paired-like homeodomain transcription factor 3): Pitx3<ak>/Pitx3<ak> PMID:4970465

Further genes annotated to more specific terms (2):
- Vsx2 (visual system homeobox 2)
- Ncdn (neurochondrin)
